# MLX (MAX dimerization protein MLX)

Organism: Homo sapiens
Source: ChEA3 tissue library, hematopoietic
Content: genes co-expressed with the factor in samples of this tissue

Co-expressed genes (300):
RP11-570J4.2, OR7D1P, F10, BP-2168N6.1, PRYP4, RP11-162O12.1, RP11-735A19.3, TPM3P3, HELT, RP11-480G7.3, TPD52L3, OR11G1P, RP11-290L1.7, RP3-358H7.1, CTC-461H2.2, OR5W1P, VN1R7P, RP3-425C14.7, DCLK1, MAGEA11, CHCHD2P7, OR4A42P, COX5AP2, RP11-626I20.2, OR5D17P,
LONRF2P1, RP11-77K12.7, TOMM22P4, RP11-29O6.2, RP11-131J4.12, OR4A5, RP11-322D14.1, SSX9P, CICP20, OR4A10P, SSX2, UBTFL1, RP11-359I18.1, PRYP3, EPS15P1, SSX6P, RP11-709P2.1, SKOR2, OR4A41P, CDK5RAP3, CICP27, RP11-380D15.2, OFD1P11Y, HTR3D, CBX1P5,
RPSAP7, RP11-414H17.2, BBOX1, ENPP7P12, OR4A1P, CTD-2014B16.1, GPAT3, RP11-343B22.2, OR8K5, POLD4, KLHL40, CYP51A1P1, TOPAZ1, SMLR1, RP11-548K12.12, ERHP2, CTB-78O21.1, TENT4A, APOOP2, RPSAP50, RP11-144G6.13, RP11-217F16.1, SNRPGP11, AGGF1P4, RP11-130N24.2,
FAT1P1, RP11-566F5.2, ZNF692, RP5-854E16.2, KCNB2, AC108925.1, FAM20A, PSCA, SSX2B, AP1B1P2, CTDSP1, IGHV3OR16-11, RP11-1319K7.1, RP11-195E2.2, OR4A40P, AL031601.5, SEPTIN10P1, RP11-312A15.3, CTD-2033D24.2, OR4A45P, RP11-646I19.1, SPINK9, RP11-814M22.2, AC151960.1, SLC30A3,
AC015922.5, IFNA11P, IFNA20P, CCL26, GS1-44D20.1, RP11-107C16.2, KRT18P66, DND1P1, ZNF736P2Y, KRABD1, RP11-256K9.1, PRELID1P4, ISLR2, DDIAS, RP11-566K19.12, UBR1, FBXW7, PDCD5P2, MAP1LC3B, FBLN5, RPL21P23, AC027124.2, MORF4L1P7, PIGFP1, PAH,
FPR1, AC007559.1, SHBG, TNIP3, NRG4, TUBAP1, RP11-361A23.2, NDUFS5P5, RP11-114G11.3, HAPLN2, BTBD10P1, RP11-324J13.3, AIMP1P1, ABHD12B, KRT18P49, RPL18AP2, BLOC1S1, USP42, LBX2, HSDL1, RP4-809F18.1, ISM2, RP4-576H24.2, KDM4A, RP11-529F4.1,
AC006026.1, RP11-531F16.3, PSMA2P3, SLC28A1, TRIM16, DNAJA1P4, RP11-241F15.9, DMAC2, ZNF582, IL1B, GFRA3, RPS23P6, GNG7, CALCR, CRIPTOP6, DOCK3, LHCGR, ATP8B3, UBBP5, RP11-409K15.1, RP11-1212A22.7, RP11-252A24.8, AC018755.16, BTF3P14, GALNT2,
RP3-378P9.2, RP11-212P7.1, RNF187, ERBB3, RP11-949J7.8, MESTP1, TUBB4AP1, SFT2D1, C19orf38, RP11-700P18.1, NPM1P11, RP11-300D11.3, NOS2P3, MTA3, NPTX1, OR1L1, CH17-124M20.1, RP11-697N18.2, RP11-486M3.3, SEMA3E, RP11-507K12.1, CEP164P1, IFFO1, AGR3, XXCOS-LUCA11.5,
HSPA8P4, RASEF, GAPDHP51, RP11-438O11.1, ARL6IP1P1, RP11-514P8.6, RP11-216M21.4, UQCRBP1, GGT5, PPP1R36, SCAMP5, RP11-24C14.1, ACTL6B, POLR2J, TMEM43, TMPRSS11GP, TOB2, ASRGL1, ATP6V0E2, AC007790.4, B3GALNT2, RPL19P11, AC109829.2, PFKFB3, RP11-241M13.2,
MRPL50, CCNHP1, ATF4P1, ATF4P2, SEPTIN14P19, IGHV3OR16-10, LSM3P3, TXNDC12, RP11-405A12.1, RASSF4, TBC1D2, RP11-21M7.2, RP11-700F16.2, SUCLG2, MAFB, RP11-1275J23.3, PSG4, LHX2, CRYZL1, GLT8D1, MTND2P9, NPTN, RP11-221H10.2, CCDC146, SLC34A2,
KCNK2, GRM5, ZNF473, UOX, ELAPOR1, LRRC37A4P, C4BPB, CUL1, CCNT2, RP11-33A14.3, NPB, TMEM229A, HNRNPA1P32, FTH1P23, RP4-801G22.3, RP11-506B6.7, TMEM255A, CEP192, AP2A1, RP11-676F20.2, TVP23A, DDX46, AP2S1, AC012512.1, RP11-485C11.1,
CENPS-CORT, RP11-927P21.5, KDELR1, OR52K3P, LGALS2, RP11-146F11.2, S100A4, SPA17, JCHAINP1, FAM174C, IGFLR1, SLC26A11, RP11-157L10.1, CASP10, AL365181.1, RP11-134K13.2, RPL23AP41, TMEM219, ATP8A2P1, RPS20P35, PSG3, RAB36, CTA-268H5.9, BCLAF1P1, MX1
